Organism: Gallus gallus
Source: miRDB v6.0
Method: targets predicted by MirTarget, scored from 50 to 100; a score above 80 is most likely real

Predicted targets, score 80 to 90 (145):
- AADACL3A (arylacetamide deacetylase like 3A)
- ADAMDEC1 (ADAM like decysin 1)
- ADAMTS6 (ADAM metallopeptidase with thrombospondin type 1 motif 6)
- ADRA2C (adrenoceptor alpha 2C)
- AHCY (adenosylhomocysteinase)
- ALKBH1 (alkB homolog 1, histone H2A dioxygenase)
- ANGPT1 (angiopoietin 1)
- ARFIP1 (ADP ribosylation factor interacting protein 1)
- ASXL2 (additional sex combs like 2, transcriptional regulator)
- ATP1B4 (ATPase Na+/K+ transporting family member beta 4)
- ATXN3 (ataxin 3)
- AUTS2 (activator of transcription and developmental regulator AUTS2)
- BEND7 (BEN domain containing 7)
- BHLHE23 (basic helix-loop-helix family member e23)
- C1QTNF7 (C1q and TNF related 7)
- C1S (complement C1s)
- C2orf50 (chromosome 2 open reading frame 50)
- C3AR1 (complement C3a receptor 1)
- C8B (complement C8 beta chain)
- CACNA1B (calcium voltage-gated channel subunit alpha1 B)
- CBX7 (chromobox homolog 7)
- CCDC88A (coiled-coil domain containing 88A)
- CCDC88B (coiled-coil domain containing 88B)
- CCL36 (C-C motif chemokine ligand 33)
- CCSER1 (coiled-coil serine rich protein 1)
- CDIN1 (CDAN1 interacting nuclease 1)
- CDK17 (cyclin dependent kinase 17)
- CDKN1B (cyclin dependent kinase inhibitor 1B)
- CHSY3 (chondroitin sulfate synthase 3)
- COPS8 (COP9 signalosome subunit 8)
- CPE (carboxypeptidase E)
- CPEB3 (cytoplasmic polyadenylation element binding protein 3)
- CTNNBL1 (catenin beta like 1)
- CTSB (cathepsin B)
- CYBRD1 (cytochrome b reductase 1)
- DAB2IP (DAB2 interacting protein)
- DERL1 (derlin 1)
- DPY19L1 (dpy-19 like 1)
- DYRK2 (dual specificity tyrosine phosphorylation regulated kinase 2)
- EIF2S2 (eukaryotic translation initiation factor 2 subunit beta)
- ENPP3 (ectonucleotide pyrophosphatase/phosphodiesterase 3)
- ESF1 (ESF1 nucleolar pre-rRNA processing protein homolog)
- ESRP2 (epithelial splicing regulatory protein 2)
- EVI5 (ecotropic viral integration site 5)
- FAM110B (family with sequence similarity 110 member B)
- FBXW11 (F-box and WD repeat domain containing 11)
- FOXN2 (forkhead box N2)
- FUNDC1 (FUN14 domain containing 1)
- GAREM1 (GRB2 associated regulator of MAPK1 subtype 1)
- GDNF (glial cell derived neurotrophic factor)
- GPATCH11 (G-patch domain containing 11)
- HNRNPU (heterogeneous nuclear ribonucleoprotein U)
- ING2 (inhibitor of growth family member 2)
- INTS12 (integrator complex subunit 12)
- KCNK2 (potassium two pore domain channel subfamily K member 2)
- KCNS1 (potassium voltage-gated channel modifier subfamily S member 1)
- KCTD20 (potassium channel tetramerization domain containing 20)
- KDM4C (lysine demethylase 4C)
- KLC1 (kinesin light chain 1)
- KLF6 (Kruppel like factor 6)
- KPNA6 (karyopherin subunit alpha 6)
- KSR1 (kinase suppressor of ras 1)
- LAMA4 (laminin subunit alpha 4)
- LAMA5 (laminin subunit alpha 5)
- LANCL3 (LanC like 3)
- LARP4B (La ribonucleoprotein domain family member 4B)
- LGR4 (leucine rich repeat containing G protein-coupled receptor 4)
- LOC100857573 (dual specificity protein phosphatase 13 isoform MDSP-like)
- LOC101751878 (solute carrier family 2, facilitated glucose transporter member 11-like)
- LRFN3 (leucine rich repeat and fibronectin type III domain containing 3)
- LXN (latexin)
- MB21D2 (Mab-21 domain containing 2)
- MFAP3L (microfibrillar associated protein 3 like)
- MSI2 (musashi RNA binding protein 2)
- MTMR12 (myotubularin related protein 12)
- MTMR7 (myotubularin related protein 7)
- MXD4 (MAX dimerization protein 4)
- MYZAP (myocardial zonula adherens protein)
- NAB1 (NGFI-A binding protein 1)
- NADK2 (NAD kinase 2, mitochondrial)
- NCDN (neurochondrin)
- NECAP1 (NECAP endocytosis associated 1)
- NIM1K (NIM1 serine/threonine protein kinase)
- NOC3L (NOC3 like DNA replication regulator)
- NUCB2 (nucleobindin 2)
- ORAOV1 (oral cancer overexpressed 1)
- P2RY8 (purinergic receptor P2Y8)
- PCNX1 (pecanex 1)
- PGM1 (phosphoglucomutase 1)
- PHF21B (PHD finger protein 21B)
- PHF3 (PHD finger protein 3)
- PIRT (phosphoinositide interacting regulator of transient receptor potential channels)
- PLA2G4B (phospholipase A2 group IVB)
- PLP1 (proteolipid protein 1)
- PRDM1 (PR/SET domain 1)
- PRKCZ (protein kinase C zeta)
- PRPF3 (pre-mRNA processing factor 3)
- PTGS2 (prostaglandin-endoperoxide synthase 2)
- PTH (parathyroid hormone)
- PTPN12 (protein tyrosine phosphatase, non-receptor type 12)
- RAB35 (RAB35, member RAS oncogene family)
- RBM12 (RNA binding motif protein 12)
- RCOR1 (REST corepressor 1)
- RERE (arginine-glutamic acid dipeptide repeats)
- RNMT (RNA guanine-7 methyltransferase)
- ROR1 (receptor tyrosine kinase like orphan receptor 1)
- SAR1A (secretion associated Ras related GTPase 1A)
- SEC13 (SEC13 homolog, nuclear pore and COPII coat complex component)
- SEC23B (Sec23 homolog B, coat complex II component)
- SEL1L (SEL1L ERAD E3 ligase adaptor subunit)
- SEMA3D (semaphorin 3D)
- SLC13A2 (solute carrier family 13 member 2)
- SLC4A1AP (solute carrier family 4 member 1 adaptor protein)
- SLC6A11 (solute carrier family 6 member 11)
- SLC9A9 (solute carrier family 9 member A9)
- SMDT1 (single-pass membrane protein with aspartate rich tail 1)
- SNAI2 (snail family transcriptional repressor 2)
- SNRNP25 (small nuclear ribonucleoprotein U11/U12 subunit 25)
- SNRPD1 (small nuclear ribonucleoprotein D1 polypeptide)
- SPAG9 (sperm associated antigen 9)
- SPIA4 (serpin family A member 1)
- STC1 (stanniocalcin 1)
- STRAP (serine/threonine kinase receptor associated protein)
- SYNJ2BP (synaptojanin 2 binding protein)
- TEDC1 (tubulin epsilon and delta complex 1)
- TLL2 (tolloid-like 2)
- TMEM177 (transmembrane protein 177)
- TMEM208 (transmembrane protein 208)
- TRAF6 (TNF receptor associated factor 6)
- TRPS1 (transcriptional repressor GATA binding 1)
- TSHZ2 (teashirt zinc finger homeobox 2)
- VPS36 (vacuolar protein sorting 36 homolog)
- WDR82 (WD repeat domain 82)
- WTIP (WT1 interacting protein)
- XPA (XPA, DNA damage recognition and repair factor)
- XPO1 (exportin 1)
- ZBTB41 (zinc finger and BTB domain containing 41)
- ZC2HC1C (zinc finger C2HC-type containing 1C)
- ZDHHC23 (zinc finger DHHC-type containing 23)
- ZFPM2 (zinc finger protein, FOG family member 2)
- ZNF106 (zinc finger protein 106)
- ZNF384 (zinc finger protein 384)
- ZNF423 (zinc finger protein 423)
- ZNF488 (zinc finger protein 488)
- ZNF704 (zinc finger protein 704)

Predicted targets, score 90 to 100 (68):
- SLC35B1 (solute carrier family 35 member B1)
- BICD1 (BICD cargo adaptor 1)
- CAND1 (cullin associated and neddylation dissociated 1)
- SNTG1 (syntrophin gamma 1)
- RAPGEF1 (Rap guanine nucleotide exchange factor 1)
- ARL4A (ADP ribosylation factor like GTPase 4A)
- INSIG1 (insulin induced gene 1)
- CTNND2 (catenin delta 2)
- RPRD1A (regulation of nuclear pre-mRNA domain containing 1A)
- SOCS6 (suppressor of cytokine signaling 6)
- TMX4 (thioredoxin related transmembrane protein 4)
- TBC1D5 (TBC1 domain family member 5)
- SLC25A26 (solute carrier family 25 member 26)
- COL13A1 (collagen type XIII alpha 1 chain)
- PITPNM2 (phosphatidylinositol transfer protein membrane associated 2)
- ZNF827 (zinc finger protein 827)
- ZFC3H1 (zinc finger C3H1-type containing)
- BMP2K (BMP2 inducible kinase)
- TOB1 (transducer of ERBB2, 1)
- MAML1 (mastermind like transcriptional coactivator 1)
- EPAS1 (endothelial PAS domain protein 1)
- PWWP2A (PWWP domain containing 2A)
- GABRA2 (gamma-aminobutyric acid type A receptor alpha2 subunit)
- MEF2A (myocyte enhancer factor 2A)
- KIF20A (kinesin family member 20A)
- BMPR2 (bone morphogenetic protein receptor type 2)
- LOC107051846 (uncharacterized LOC107051846)
- RIC8B (RIC8 guanine nucleotide exchange factor B)
- GTF2A1 (general transcription factor IIA subunit 1)
- RAP1B (RAP1B, member of RAS oncogene family)
- REV3L (REV3 like, DNA directed polymerase zeta catalytic subunit)
- SGMS2 (sphingomyelin synthase 2)
- OCA2 (OCA2 melanosomal transmembrane protein)
- INPP4A (inositol polyphosphate-4-phosphatase type I A)
- CD7 (CD7 molecule)
- PIK3R4 (phosphoinositide-3-kinase regulatory subunit 4)
- ZMYND11 (zinc finger MYND-type containing 11)
- COL14A1 (collagen type XIV alpha 1 chain)
- BCAP29 (B-cell receptor associated protein 29)
- PEX2 (peroxisomal biogenesis factor 2)
- ATP5G3 (ATP synthase, H+ transporting, mitochondrial Fo complex subunit C3 (subunit 9))
- PLK1 (polo like kinase 1)
- HAPLN1 (hyaluronan and proteoglycan link protein 1)
- EMC7 (ER membrane protein complex subunit 7)
- NDUFA8 (NADH:ubiquinone oxidoreductase subunit A8)
- MARK3 (microtubule affinity regulating kinase 3)
- PAK3 (p21 (RAC1) activated kinase 3)
- LOC422090 (uncharacterized LOC422090)
- CLTA (clathrin light chain A)
- HPDL (4-hydroxyphenylpyruvate dioxygenase-like)
- MAGI1 (membrane associated guanylate kinase, WW and PDZ domain containing 1)
- HDAC9 (histone deacetylase 9)
- PPM1M (protein phosphatase, Mg2+/Mn2+ dependent 1M)
- BOLL (boule homolog, RNA binding protein)
- MEGF10 (multiple EGF like domains 10)
- TMEM117 (transmembrane protein 117)
- WDR1 (WD repeat domain 1)
- WEE1 (WEE1 G2 checkpoint kinase)
- ITPR3 (inositol 1,4,5-trisphosphate receptor type 3)
- STOM (stomatin)
- GGACT (gamma-glutamylamine cyclotransferase)
- ADSS2 (adenylosuccinate synthase 2)
- ALG12 (ALG12, alpha-1,6-mannosyltransferase)
- ADGRA2 (adhesion G protein-coupled receptor A2)
- TMEFF1 (transmembrane protein with EGF-like and two follistatin-like domains 1)
- TSPAN13 (tetraspanin 13)
- KATNBL1 (katanin regulatory subunit B1 like 1)
- ZNRF3 (zinc and ring finger 3)

Transcript models since retired from RefSeq, score 80 or more (110):
XM_001231824, XM_003642990, XM_004936975, XM_004938480, XM_004938482, XM_004938488, XM_004938489, XM_004939868, XM_004940455, XM_004947583, XM_004949080, XM_015275474, XM_015275602, XM_015276326, XM_015276328, XM_015276330, XM_015277237, XM_015277531, XM_015277532, XM_015277773, XM_015277780, XM_015278073, XM_015279742, XM_015279744, XM_015279745,
XM_015279746, XM_015279747, XM_015279748, XM_015279749, XM_015279750, XM_015279751, XM_015279752, XM_015280129, XM_015280132, XM_015280412, XM_015280413, XM_015280597, XM_015281430, XM_015281804, XM_015281985, XM_015282141, XM_015282498, XM_015282608, XM_015282680, XM_015282682, XM_015282683, XM_015282684, XM_015282686, XM_015283042, XM_015283320,
XM_015283324, XM_015283334, XM_015283380, XM_015283475, XM_015283953, XM_015284080, XM_015284633, XM_015284847, XM_015284848, XM_015284849, XM_015284850, XM_015284851, XM_015284853, XM_015285099, XM_015285386, XM_015285483, XM_015286025, XM_015286512, XM_015286513, XM_015287106, XM_015287107, XM_015287341, XM_015287550, XM_015287669, XM_015288401,
XM_015288839, XM_015288859, XM_015289573, XM_015290039, XM_015290375, XM_015290941, XM_015290942, XM_015292400, XM_015292451, XM_015292502, XM_015293112, XM_015293595, XM_015293597, XM_015293738, XM_015293739, XM_015295540, XM_015295541, XM_015295542, XM_015295543, XM_015295544, XM_015295547, XM_015295548, XM_015296735, XM_015297810, XM_015297811,
XM_015299190, XM_015299997, XM_015300265, XM_015301205, XM_415450, XM_416734, XM_419232, XM_420402, XM_420778, XM_422589

microRNA: gga-miR-1620
